Disease: Zoonoses
Species: Homo sapiens
Database: DisGeNET, all sources
UMLS: C0043528
Class: Disease or Syndrome

Score below 0.1, mostly text-mined (19):
- SLC9A6 (solute carrier family 9 member A6)
- PRNP (prion protein (Kanno blood group))
- SARS1 (seryl-tRNA synthetase 1)
- SARS2 (seryl-tRNA synthetase 2, mitochondrial)
- BST2 (bone marrow stromal cell antigen 2)
- CCR5 (C-C motif chemokine receptor 5)
- CRP (C-reactive protein)
- IFIT2 (interferon induced protein with tetratricopeptide repeats 2)
- MEFV (MEFV innate immunity regulator, pyrin)
- MMP12 (matrix metallopeptidase 12)
- ABCC8 (ATP binding cassette subfamily C member 8)
- TFRC (transferrin receptor)
- SH2D3A (SH2 domain containing 3A)
- IFITM3 (interferon induced transmembrane protein 3)
- NBEAL2 (neurobeachin like 2)
- NCKIPSD (NCK interacting protein with SH3 domain)
- AHI1 (Abelson helper integration site 1)
- SAMD9 (sterile alpha motif domain containing 9)
- CASP12 (caspase 12 (gene/pseudogene))
